Disease: Urination Disorders
Species: Homo sapiens
Database: Rat Genome Database disease ontology annotations
Description: Abnormalities in the process of URINE voiding, including bladder control, frequency of URINATION, as well as the volume and composition of URINE.
Identifier: DOID:9003919
Synonyms: Urination Disorder
Parent terms: is a urinary system disease
Child terms with annotated genes: anuria (6); proteinuria (342); Hematuria (39); Urinary Retention (5); Glycosuria (11); Polyuria (21); Phosphaturia (1); Urinary Incontinence (45); Enuresis (22); Oliguria (6)
Further genes annotated only to more specific terms: 448
Evidence codes: EXP inferred from experiment; ISO sequence orthology

Genes annotated directly (9):
- ESR1 (estrogen receptor 1): treatment, ISO PMID:24259512
- ESR2 (estrogen receptor 2): treatment, ISO PMID:24259512
- GFAP (glial fibrillary acidic protein): ISO PMID:21250919
- HTR2A (5-hydroxytryptamine receptor 2A): treatment, ISO PMID:25822577
- NOS1 (nitric oxide synthase 1): EXP from CTD PMID:9142130
- NPPA (natriuretic peptide A): EXP from CTD PMID:8318687
- TRPV4 (transient receptor potential cation channel subfamily V member 4): EXP from CTD PMID:20956320
- TTPA (alpha tocopherol transfer protein): EXP from CTD PMID:10896705
- VIM (vimentin): ISO PMID:21250919
